Set: MP_CURLY_VIBRISSAE
Species: Mus musculus
Database: MSigDB 2026.2.Mm, Mammalian Phenotype Ontology
Description: coiled or spiral shape of the stiff hairs that project from the face around the nose of most mammals, and which act as touch receptors
Exact source: MP:0001274

Members (25):
Acd, Adam17, Atp7a, Atp7b, Cux1, Egfr, Ets2, Foxn1, Gata3, Hephl1, Hr, Krt25, Krt27, Krt71, Mgrn1, Mocs1, Mocs2, Msx2, Ophn1, Prss8, Sgk3, Sp6, Tgfa, Tgm3, Trpv3
